Curated Gene Ontology annotations of one organism
Evidence codes: IDA direct assay

diterpenoid biosynthetic process (biological process, GO:0016102)
- KPS ((-)-kolavenyl diphosphate synthase, chloroplastic): involved in, IDA PMID:28204567; involved in, IDA PMID:27865008

magnesium ion binding (molecular function, GO:0000287)
- KPS: enables, IDA PMID:28204567

terpene synthase activity (molecular function, GO:0010333)
- KPS: enables, IDA PMID:28204567; enables, IDA PMID:27865008

Organism: Salvia divinorum
